# phosphatidylinositol phosphate phosphatase activity

Organism: Mus musculus
Source: Gene Ontology annotations
Aspect: molecular function
Evidence codes: IEA electronic annotation; IMP mutant phenotype; ISO sequence orthology; NAS non-traceable author statement

Catalysis of the reaction: phosphatidylinositol phosphate(n) + H2O = phosphatidylinositol phosphate(n-1) + phosphate. This reaction is the removal of a phosphate group from a phosphatidylinositol phosphate.

Genes annotated directly (5):
- Mtmr1 (myotubularin related protein 1): enables, IEA
- Mtmr2 (myotubularin related protein 2): enables, IMP (occurs in Schwann cell) PMID:22028665
- Mtmr7 (myotubularin related protein 7): enables, IEA
- Pten (phosphatase and tensin homolog): enables, ISO
- Synj1 (synaptojanin 1): enables, ISO

Complexes and other annotated entities (1):
- Prostatic acid phosphatase complex: enables, NAS PMID:24747769

Further genes annotated to more specific terms (24):
- Mtmr6 (myotubularin related protein 6)
- Plcd1 (phospholipase C, delta 1)
- Sacm1l (SAC1 suppressor of actin mutations 1-like (yeast))
- Pip4p2 (phosphatidylinositol-4,5-bisphosphate 4-phosphatase 2)
- Mtmr3 (myotubularin related protein 3)
- Ptprq (protein tyrosine phosphatase receptor type Q)
- Inppl1 (inositol polyphosphate phosphatase-like 1)
- Pip4p1 (phosphatidylinositol-4,5-bisphosphate 4-phosphatase 1)
- Inpp5d (inositol polyphosphate-5-phosphatase D)
- Inpp5f (inositol polyphosphate-5-phosphatase F)
- Inpp4a (inositol polyphosphate-4-phosphatase, type I)
- Inpp5e (inositol polyphosphate-5-phosphatase E)
- Inpp5j (inositol polyphosphate 5-phosphatase J)
- Synj2 (synaptojanin 2)
- Inpp5b (inositol polyphosphate-5-phosphatase B)
- Fig4 (FIG4 phosphoinositide 5-phosphatase)
- Mtmr14 (myotubularin related protein 14)
- Mtmr4 (myotubularin related protein 4)
- Ptpmt1 (protein tyrosine phosphatase, mitochondrial 1)
- Tpte (transmembrane phosphatase with tensin homology)
- Mtm1 (X-linked myotubular myopathy gene 1)
- Ocrl (OCRL, inositol polyphosphate-5-phosphatase)
- Inpp4b (inositol polyphosphate-4-phosphatase, type II)
- Inpp5k (inositol polyphosphate 5-phosphatase K)

Identifier: GO:0052866
Synonyms: phosphoinositide phosphatase activity
Parent terms: is a phosphatase activity
Child terms with annotated genes: phosphatidylinositol bisphosphate phosphatase activity (25); phosphatidylinositol trisphosphate phosphatase activity (14); phosphatidylinositol phosphate 5-phosphatase activity (14); phosphatidylinositol phosphate 4-phosphatase activity (9); phosphatidylinositol monophosphate phosphatase activity (15)
